Transcription factor: SREBF2 (sterol regulatory element binding transcription factor 2)
Species: Homo sapiens
Database: ChEA3 tissue library, adipose
Content: genes co-expressed with the factor in samples of this tissue

Co-expressed genes (300):
PLXNB2, LLGL1, SLC4A2, PIK3R2, G6PD, SQLE, DAG1, GPC1, BMP1, NSMF, ARHGAP23, CLPTM1, NCDN, AMH, MAGED1, EVI5L, TMEM198, CHPF, IDH2, WLS, SLC22A17, DLX1, FZD2, FADS2, ARHGAP39,
ERG28, TTYH3, MAGED4, ACTN1, MSX2, ADAMTS13, PACSIN3, SIGMAR1, NID2, CASKIN1, PPIF, COL27A1, ATP6AP1, ATP13A1, SLC20A2, APLP1, DHCR24, LHX8, TRIM62, ZSCAN1, CFAP119, MGAT4B, NXPH4, MAGED4B, TRAF4,
COL4A5, MAB21L2, ERBB2, ABCB8, TM9SF1, AP3D1, TM9SF4, PCDHB2, MAGED2, MTSS2, GLIS1, RHBDL1, GPSM1, SLC2A12, DVL2, MID1IP1, SCYL1, CDKN2A, SPINDOC, NAT14, PCDHGB1, CTXN1, GALNT2, UBTD1, RAVER1,
OBSL1, RBM46, DKK3, FNDC10, PPP5C, SOX12, SLC27A4, CHPF2, PCDHA12, BCAR1, AP2A1, COL11A1, ARMC12, APEX2, SLC38A12, DYRK1B, TP53INP2, TCF3, SEC61A1, CHST2, PCDHA2, RTL8B, FAM234A, DLX2, SLC1A5,
NPW, CNTN5, SULT1E1, EXTL3, IGF2BP1, B4GALNT4, SEPTIN9, GEMIN8P4, SPRN, DGCR2, SLC4A11, IGFBP2, PLCH1, PRSS35, DHCR7, PCSK9, TRAF7, AJM1, PITPNM1, UBFD1, ATG9A, MAPK12, TAF6, ROGDI, EMC10,
SBF1, SCAP, OGDHL, NRSN2, ENTREP3, FAM171A2, ZNF512B, PIP5K1C, CCDC8, PPP6R1, SLC39A13, CUL7, ITM2C, PCNX3, MEF2B, RP13-608F4.5, RGS9BP, SLC33A2, CCND3, FBXW9, ELK1, PI15, ZNF579, ARHGEF18, PGAP6,
GRIN3B, PLXNA3, CD82, SLC35B2, SULT4A1, PEBP4, B3GNT9, SMPD1, ALG12, GJD3, KLF5, INPPL1, PLOD3, AC234582.1, ADGRB2, QPRT, SPATA2, SLC66A1, PTDSS2, SHISA4, ANKRD13B, CCDC190, GBF1, TMEM115, VCL,
SCAMP4, GPR137, MOGS, PFN2, B3GALT6, FABP3, CSNK1G2, NLRP2, DAPK3, MAN1B1, FAAP100, RP11-359E7.3, P3H1, CBX6, AC018755.16, COL21A1, DDA1, TGFB2, DYNC2I2, XXYLT1, ZNF628, SERINC2, TEKTIP1, TMEM161A, LRP10,
MBOAT7, SH3GL1, PPP1R3F, SCAMP3, TUBB2B, PLOD1, COL1A1, SZRD1, MLST8, HIRA, APOE, C19orf81, GTF3C1, B3GAT3, CDHR1, SDF4, MEN1, SSR4P1, UBALD1, PSKH1, MMP23A, PCDHGB6, P3H2, PXDN, AACS,
BSG, ZNF497, PPP2R1A, TNFRSF10B, AP000344.4, ABHD16B, LCNL1, TOB2P1, CHID1, CD276, TPRA1, TRIM9, FZR1, ANKRD52, PSD, SPSB2, CCDC78, POU3F1, NKIRAS2, FHL2, INHA, CANT1, FDPS, PHF23, ACHE,
FIBIN, GLIS2, AGPAT1, KCNK12, RAB40C, COPG1, COMT, FRZB, LINC03040, ADAT3, SLC35A2, FBLIM1, LRWD1, SMPD4, ZNHIT2, TMEM97, DNASE1L2, FBXL16, MICALL2, TMEM79, YIF1A, NACC1, ADAMTS7, KCTD5, ENDOD1,
SPEG, TIGD5, S100A5, FURIN, SLC4A3, RNF40, COL9A3, MMP23B, SH3PXD2A, IVD, LSS, CNP, CMBL, SLC26A6, FKRP, SPHK2, MAMSTR, RABIF, PDLIM7, KIAA1755, PRR22, KLHL17, DNAAF5, ASIC1, PIANP
